Phenotype: Unilateral cleft lip
Species: Homo sapiens
Database: Human Phenotype Ontology gene annotations
Description: A non-midline cleft of the upper lip on one side only.
Identifier: HP:0100333
Synonyms: One sided cleft upper lip; Unilateral cheiloschisis; Unilateral cleft upper lip
Parent terms: is a Non-midline cleft of the upper lip

Genes with this phenotype in their diseases (17):
- AMOTL1 (angiomotin like 1): craniofaciocardiohepatic syndrome (OMIM:621192, 7/7)
- DHRS3 (dehydrogenase/reductase 3): craniosynostosis-scoliosis syndrome (OMIM:621499, 1/9)
- EXOC3L2 (exocyst complex component 3 like 2): brain malformation renal syndrome (OMIM:620943, 1/4)
- GDF11 (growth differentiation factor 11): vertebral hypersegmentation and orofacial anomalies (OMIM:619122, 2/6)
- HYAL2 (hyaluronidase 2): Muggenthaler-Chowdhury-Chioza syndrome (OMIM:621063, 4/13)
- HYLS1 (HYLS1 centriolar and ciliogenesis associated): Hydrolethalus (ORPHA:2189, frequent)
- KAT5 (lysine acetyltransferase 5): neurodevelopmental disorder with dysmorphic facies, sleep disturbance, and brain abnormalities (OMIM:619103, 1/3)
- KIF7 (kinesin family member 7): Hydrolethalus (ORPHA:2189, frequent)
- LRRC7 (leucine rich repeat containing 7): autosomal dominant intellectual developmental disorder 77 (OMIM:621415, 1/2)
- MED12 (mediator complex subunit 12): cholestasis-pigmentary retinopathy-cleft palate syndrome (OMIM:301068, 1/4)
- MED16 (mediator complex subunit 16): Guillouet-Gordon syndrome (OMIM:621220, 1/20)
- MID1 (midline 1): X-linked Opitz G/BBB syndrome (OMIM:300000, 1/7)
- PTCH1 (patched 1): holoprosencephaly 7 (OMIM:610828, 2/4)
- SMAD4 (SMAD family member 4): Myhre syndrome (ORPHA:2588, occasional)
- SUMO1 (small ubiquitin like modifier 1): orofacial cleft 10 (OMIM:613705, 1/1)
- TAPT1 (transmembrane anterior posterior transformation 1): complex lethal osteochondrodysplasia (OMIM:616897)
- TP63 (tumor protein p63): orofacial cleft 8 (OMIM:618149, 1/1)
